Organism: Homo sapiens
Source: Orphanet rare diseases and associated genes

Associated genes (1):
- ICOS (inducible T cell costimulator): disease-causing germline mutation(s), PMID:12577056

Disease: Late-onset combined immunodeficiency due to ICOS deficiency
Identifier: ORPHA:695183
Parent terms: is a Rare immune disease with inflammatory bowel disease; is a Combined immunodeficiency with low immunoglobulins and normal B cells
